Organism: Homo sapiens
Source: KEA3, Cheng.PPI library
Content: binding partners compiled by Cheng and colleagues

Interacting proteins (19):
SH3BP5, PKN1, S100A9, GRB2, SNTA1, MAPKAPK5, PATJ, SNTB1, DUSP1, GTF2I, DLG3, MAP2K3, EEF2K, DLG4, DLG2, MAP2K4, MAP2K6, DLG1, MAPT

Kinase: MAPK12 (mitogen-activated protein kinase 12)
